Factor: RXRB (retinoid X receptor beta)
Species: Homo sapiens
Database: ChIP-Atlas target genes
Method: ChIP-seq peaks within 1 kb of the transcription start site, averaged over public experiments; at most 1,000 genes are listed

Genes ranked by mean peak score (1000):
NPAS4, XKR7, IQSEC3, SLC25A20, SLC45A4, HTR5A, HSD17B4, TMCO6, ECH1, WDFY2, NEURL2, CTSA, CREB3L3, MTRNR2L2, NUDT15, NRL, DCAF11, SREBF1, ARSB, ARNT, ACADVL, FUT5, RAB37, DENND4B, AIFM2,
PCK1, ETFA, GLRA1, CELSR3, LPCAT3, L1CAM, ADGRG3, SCAP, CYBA, REXO4, IRF9, MTRNR2L8, ABCC6, NHLRC1, ACACB, DOT1L, SLC25A47, CPLX2, CRLS1, CAT, ANKS4B, TCIRG1, FLYWCH2, GMPPA, FABP1,
KLF11, TP53INP2, USP32, ROGDI, ISCA1, BARHL1, ADAM17, ETFDH, C4orf46, C3, PDE6G, HINT2, CFB, PPP6R3, UGT2B10, UAP1, ACSL3, OXA1L, OGFOD2, PNISR, ACSM2A, SLC51B, COQ10A, NAT8, SCAF1,
RHBDD1, IRS1, FGA, ETV4, CHGB, IPO4, ACSM2B, PCNA, CDS2, LHFPL5, LCK, MAMSTR, CA5A, FAM107B, MFF, GBE1, HPCAL1, G6PC1, NQO2, ESRRA, AP3S2, CX3CL1, HPCA, TECPR1, BAIAP2,
ACACA, F2, EPHA10, ITIH3, STAT5B, SLC23A2, APOA2, WDR74, RBMS1, C11orf91, RIPK1, NFKBIA, LBX2, PRMT5, UGT2A3, GDAP1L1, MGST2, SLC25A34, TINAGL1, PLEKHM3, STX16, ARSF, ZGPAT, HAAO, ARFRP1,
MLYCD, NR1D1, SGK2, TMEM259, CBS, SEC14L4, AGT, CPT2, ATP1B1, CDK5RAP1, TIGD2, TNPO3, SIRT5, FAM227B, DTWD1, PPP1R12B, VNN3P, RB1CC1, RCL1, CCL15, SNAP25, ETFB, BHLHA15, CDK11A, ACOX2,
VAMP5, PC, TBCEL-TECTA, TBCEL, SERPINE1, ACAA2, RBAK-RBAKDN, RBAK, LDLR, FGL1, SST, OCRL, EEF2, DAGLB, GSDMD, A1BG, FASTKD1, TRIM74, ABCA1, RRN3, AJUBA, KATNA1, PARL, LRRC59, ANKRD28,
TBP, PSMB1, MTFR2, NFE2, CENPA, TRIM44, STMN3, OGDHL, AMBP, LONP2, ABCC11, GPR137, SRCAP, LOC730183, TTC39C, STAT3, SLC39A3, MXRA7, TTI2, RANBP3, INTS12, GSTCD, MAPK8IP2, TANK, SERPINB1,
LOC110384692, C4B_2, C4B, C4A, RPL27, NME1-NME2, NME1, TMEM181, CLIC1, PAFAH2, C3orf86P, PSMC3IP, NRSN2, PDZK1, CES1, TMEM86A, VGF, SMARCD2, CDC27, AHCY, MED23, ALKBH7, RCAN3, C16orf95, TRIB1,
PIM1, SH3D19, HP, TACO1, ERRFI1, SLC22A10, WNK4, NPPB, HAL, WDR55, RNF111, TNS1, STX18, OSBP2, BRCA1, NLRC4, C6orf136, KANSL3, DBI, C2orf76, RPS7, SULT2A1, APOB, EXOC3L4, COQ5,
AKAP1, TWF2, NGEF, GPATCH8, RAB17, PHAF1, APOM, TMEM242, WDR36, OXSM, NGLY1, SLC25A35, PCYT2, RBP4, SPEF2, GLTPD2, ZNF781, MYDGF, ADAP1, GTF3C3, PPCDC, TMBIM6, DLC1, DCP1A, ARFGAP2,
SMG8, ATOSA, BDH1, POLR2J3, CCDC92B, SNRPB2, SF3B6, MTF2, FAM228B, SF3A3, NR0B2, PDE1C, PACSIN2, NRSN1, CWC25, DEAF1, APOA5, SH2B1, RNF145, TIGD1, EIF4E2, NEDD9, USP42, TRIP4, TEFM,
MRPS23, SLC19A3, SRRM3, ATP5MC3, DPY19L4, NDUFS7, SNX17, EIF2B4, SLC25A18, SLC12A5, CYB5R4, LFNG, BHLHE40, PLD1, NOL7, PTPRN, CYP1A1, SDCBP2, RMND5A, ARHGEF12, PSMF1, PRODH2, TJP2, H1-2, PPP6R1,
CCDC88A, MIA2, ARL6IP1, SOD2, SCOC, OPA1, CHID1, ANK1, MTIF2, MRPL38, H4C12, AGMAT, TRIM50, NTSR2, METTL9, IFT38, ARHGEF16, SAXO2, RBM28, EFL1, ACY1, DDX1, DONSON, A2M, SEPTIN9,
POLR3E, SEC14L1, HERC5, ASPA, NUF2, CDIPT, MOB4, VWC2L, COMMD2, USPL1, SCARB1, HMGB1, SEZ6, COPS7B, AGXT, ITPK1, RETSAT, TNFSF4, ORAI1, ALDOC, MRPS31, NEK2, MC1R, WASHC2C, ARHGAP24,
PSMD3, TMEM140, IL27, MRPL4, HPN, BOLA3, LRRFIP2, F13B, DTD2, KDM3A, SEC23A, AARS2, WTAP, KIAA1217, SLC7A6OS, PRMT7, PEX3, ADAT2, NDUFAF1, MRPL44, DUS1L, ATR, SPPL2A, HPR, INTS5,
C1RL, SLC7A6, SIRT4, RABGGTA, NDUFAF5, G6PC3, ESF1, CSTF1, AURKA, POLDIP3, ZBTB20, NIPAL2, VPS25, RPL38, PMPCB, TOB2, SCFD1, BZW2, SLC26A1, CPPED1, DCAF10, ZNF165, MRPS15, TIMM13, RNASEH1,
SELENOI, ADGRF3, SERPINA11, FRA10AC1, GRM1, ZNF101, F7, CHRNB2, GTF2H2C_2, CCDC59, NDUFS3, KBTBD4, URGCP, UNC80, SPATA2, PKP4, PIK3R3, MRO, TSPAN10, NPLOC4, TRMT61B, TM4SF5, SNRPB, TMEM9, NR1H3,
ACP2, RPS3A, PLEC, HES3, SUPT5H, TMEM230, SPATA22, SLC25A36, KCNH6, DHRS4, H4C4, UROS, BCCIP, SULT1A2, TBL1X, RIN2, MST1, CCDC174, PRR5, ASCC2, SLC25A10, PRSS27, MRPL21, IGHMBP2, HADHB,
HADHA, C4BPB, ZNF670, DHRS3, GTF2H2C, SH3PXD2A, EPS8L2, RPTOR, EGLN2, ZBTB45, TVP23B, SSNA1, OTUD7B, C12orf57, ANAPC2, TMEM53, MBL2, ARMH1, ICAM1, IL1RN, CCNC, SERPINB9, U2SURP, DUSP9, C8A,
RNF213, CHGA, AAR2, GINS1, DGKD, GPR6, CASP10, H4C15, H4C14, CORO7-PAM16, CORO7, HMGCS2, WDR11, DDC, NFILZ, CTNNB1, MMP15, FITM2, ZNF780B, SVOP, SSBP1, TATDN3, SLC30A6, SCAMP5, NSL1,
GLT8D1, APOA1, DEPP1, CCNL1, BNIP1, ANGPTL8, STT3B, SELENOP, PDE12, POLR2C, GREB1, SLC30A1, SEMA4G, HSD17B14, FBXO17, ADGRA1, TPH2, STK11, ZNFX1, ZNF843, TJAP1, RASSF10, CST5, TMEM208, PGC,
FBXL9P, SCGN, TINF2, PPARD, COMMD4, PIKFYVE, FUT6, TMEM186, PMM2, HMGN4, PLTP, KIF3B, EFNA1, TIMMDC1, DRG2, TAB1, EXOC2, IFRD1, HIC2, CUL9, HS3ST2, SACK1D, ZCCHC3, SERPINA6, RAB5IF,
MIEN1, HNF1A, ARRB1, SLC25A13, CABLES2, NSUN5, IMMT, TAF6L, SERPINF1, CIDEC, RPL37, VTN, MNAT1, IL6ST, CCN2, FAAH, DDX18, MAOB, GJA10, NECAP2, IL32, GGT7, TMEM101, IL15RA, ATP7B,
ALG11, PPIP5K2, GIN1, COG7, TF, NDUFS4, CCAR2, PPIL2, HNMT, SBK3, RRP15, IQGAP2, EAPP, ATXN2L, CHD8, OBI1, ISOC1, UTP14C, PIWIL2, TK1, SCAND1, MRPL3, GRM2, IBTK, CUEDC1,
ZNF76, VTA1, UGGT1, NMBR, FOXA2, TSLIG2, SRARP, PPM1H, MEST, CCDC107, CLUH, TXNIP, FAM133B, EFEMP2, SNAP47, JMJD4, JAML, ARL14EP, UQCRQ, GDF9, SEC62, TXNDC15, TOP3B, NBR1, SERPINC1,
STN1, STAT1, SPIN1, GOT2, ELOVL6, CLUL1, C17orf75, WASHC2A, RFFL, KCNK12, CCL20, IDH3B, CTNNBL1, UBR4, KDM1A, RPS6, EEIG1, DUS2, DDX28, LAMTOR5, H4C3, DNMT3A, CCR7, ZNF337, SLC44A1,
ACTR3, UQCC1, SHFL, PPP4R3B, RIMOC1, TRAPPC12, SSC4D, NUP153, ADRM1, PRR3, NOL11, NDRG2, GNL1, PTP4A1, KRT8, PPP1R15B, PHF8, EEF2K, UCHL5, RO60, EIF2B3, ECI1, NKD1, JARID2, CLK1,
ZNF292, PRRG2, PCK2, OSBPL9, NOSIP, HECTD1, CHRM4, KRTAP3-1, EIF2D, SULT1A4, SULT1A3, MRPS10, CGRRF1, SLC35D2, RBSN, VOPP1, MDP1, HBQ1, H3C7, GNAT2, EIF2AK1, AMPD2, SLC35A3, RARB, UMPS,
TMEM14B, LATS1, LRRC37A3, GSTO1, FZD5, E2F6, TSFM, TRIAP1, TSLIG3B, RMND1, METTL8, ELMO1, DCAF17, DCPH1, UCKL1, RBM45, GALK2, COPS2, URGCP-MRPS24, STOML2, NDUFAB1, LGR5, HYAL2, HUS1, CHCHD1,
SSUH2, PDE4C, AHSG, SLC30A4, PLXNB1, MRPS16, MRPL58, IKZF3, HSDL2, DDX39B, RNFT1, NUP107, VIL1, IFT56, SKIC2, PRPF6, NELFE, LEO1, LDAH, COX16, ATP5MC2, ABT1, RAD54L2, LRP10, MRPS18C,
MAZ, HELQ, ZCCHC4, THUMPD3, ALKBH2, OSBPL6, MITD1, OBSL1, INHA, RNF43, PRDX1, GTF2H2, COX7A2, ATXN3, LOC100289561, AKTIP, STK4, DDX41, UTP3, TSPAN4, LIN54, TOR1AIP1, SLC33A1, NAALADL1, DPP9,
AQR, APOC2, SCRT2, HERPUD1, AMBRA1, SAR1B, MOGAT3, SLC24A1, RANBP2, INTS14, IL13RA1, ZC3H7A, SORT1, PDGFB, LYZ, FOXN2, FLOT1, CCR6, INO80B, CAMLG, R3HCC1, ORM2, HEATR5A, GNG4, SH3GL1,
RPS15, DMAP1, ANXA9, ZC3H6, TBCCD1, PARP2, GABPA, DNAJB11, ATP5PF, HBS1L, EVI5, CLDN14, CDK12, SGTA, CUL1, COMMD1, CCT4, TMA16, MARCHF4, KIF16B, CYP3A43, MRPL19, CDIP1, NAT10, MDM2,
LOC388282, RBBP5, FDXACB1, EDEM2, CITED2, CFAP68, ABLIM1, TBX6, NDUFA12, MMP24, ZNF44, C2, AP5S1, TRAPPC6B, RUSF1, MDC1, BLOC1S5, ZNF696, ZNF286A, TOMM70, TOM1L2, MTERF1, LNP1, DRC3, EDC4,
TRMT6, ST6GALNAC6, MCM8, KRTAP2-3, RPL31, KLHL20, UNKL, THOC5, SYN3, SULT1A1, IDH1, CFAP20, YARS1, S100PBP, RPGRIP1, ORMDL3, ACAT2, ZBTB40, NOC3L, GRB7, COPS8, RILP, LARP1, ZBTB38, UBR2,
TMEM169, S100A8, PECR, KIFC3, ZKSCAN4, TRMT2A, SPOP, RANBP1, LCAT, UBA6, TRIM46, PUS10, PEX13, KRTCAP2, ENO3, NNMT, AGGF1, EIF2B5, APOC3, PGBD5, NUP54, H4C2, POFUT3, DYNLT2, MRPL12,
LEMD3, ERMARD, ZC3H10, ERBB3, EPM2A, RPS8, DNAJC22, RIN1, IFNGR1, VPS72, TRPC4AP, EXOSC6, DDX19A, CACFD1, ZNF461, RFC1, PKLR, NAALAD2, DDX19B, BSDC1, ABHD16A, ZSCAN12, PRICKLE4, FRS3, CRB1,
ALG10B, TSEN15, TCEA2, COX18, BAZ1B, PLIN2, RWDD1, CYTH1, CRH, UBA52, TRUB2, COQ4, ASNSD1, ASDURF, KPNA7, HNRNPUL1, ZNF212, PABPN1, MINDY2, JMY, GPCPD1, CYP8B1, CLVS1, CFAP418, SPNS1,
SERPINB6, MRPL45, LIPC, ZNG1A, SDHAF3, GCKR, F10, CHI3L2, BOD1L1, DSTYK, CEP41, PIGL, DSP, CRKL, TXNDC11, TRDMT1, TOP1MT, NR2F6, SPATA1, SCO1, P4HA1, NEU4, FAM169A, AGFG1, ADPRM
